Rhopilema nomadica: curated Gene Ontology annotations
Source: UniProt-GOA
Evidence codes: EXP inferred from experiment

extracellular region (cellular component, GO:0005576)
- P43318 (Toxic phospholipase A2): located in, EXP PMID:7777053

nematocyst (cellular component, GO:0042151)
- P43318: located in, EXP PMID:7777053
